EHD2 (Homo sapiens): relations recorded in curated interaction databases

EHD2 interacts with ANK2 (IntAct) [PMID 20489164]; AP1M2 (BioGRID) [PMID 15182197]; AP2M1 (BioGRID) [PMID 15182197]; BMI1 (IntAct) [PMID 34316702]; BPGM (IntAct/BioGRID) [PMID 21988832]; BRD4 (BioGRID) [PMID 32416067]; CCT3 (BioGRID) [PMID 26344197]; CCT4 (BioGRID) [PMID 26344197]; CCT6A (BioGRID) [PMID 26344197]; CCT7 (BioGRID) [PMID 26344197]; CCT8 (BioGRID) [PMID 26344197]; CDC42 (BioGRID) [PMID 31478661, 31871319]; CDK9 (BioGRID) [PMID 26209609]; CGAS (BioGRID) [PMID 30471916]; CLTC (BioGRID) [PMID 26344197]; DDX56 (IntAct/BioGRID) [PMID 21988832]; DHX16 (BioGRID) [PMID 22939629]; DNAJB6 (BioGRID) [PMID 33961781]; E2F4 (BioGRID) [PMID 35253629]; EEF1AKMT3 (BioGRID) [PMID 33961781]; EHBP1 (BioGRID) [PMID 14676205]; EHD1 (BioGRID) [PMID 33961781]; EHD3 (BioGRID) [PMID 33961781]; EHD4 (IntAct/BioGRID) [PMID 30833792, 33961781]; EPN1 (BioGRID) [PMID 21115825].
EHD2 interacts with EPN3 (BioGRID) [PMID 21115825]; FAM24B (BioGRID) [PMID 33961781]; FBXW7 (BioGRID) [PMID 33658012]; GABRA6 (IntAct/BioGRID) [PMID 28514442, 33961781]; GPAT4 (IntAct/BioGRID) [PMID 28514442, 33961781]; HDAC2 (BioGRID) [PMID 30737378]; HRAS (BioGRID) [PMID 30639242]; KCTD15 (BioGRID) [PMID 29665387]; MAPT (IntAct) [PMID 35063084]; MYOF (BioGRID) [PMID 28745314]; NEK7 (BioGRID) [PMID 33961781]; PICK1 (IntAct/BioGRID) [PMID 21988832]; PIK3R3 (IntAct/BioGRID) [PMID 28514442, 33961781]; PPIAL4G (BioGRID) [PMID 33961781]; PPP2R1A (BioGRID) [PMID 26344197]; PPP4R3A (BioGRID) [PMID 33961781]; PRKN (BioGRID) [PMID 35256949]; RAC1 (BioGRID) [PMID 31871319]; RAC2 (BioGRID) [PMID 31871319]; RAC3 (BioGRID) [PMID 31871319]; RBSN (IntAct/BioGRID) [PMID 15020713]; RFFL (BioGRID) [PMID 30659120]; RHOA (BioGRID) [PMID 31871319]; RHOB (BioGRID) [PMID 31871319]; RHOC (BioGRID) [PMID 31871319].
EHD2 interacts with RHOD (BioGRID) [PMID 31871319]; RHOF (BioGRID) [PMID 31871319]; RHOG (BioGRID) [PMID 31871319]; RHOJ (BioGRID) [PMID 31871319]; RHOQ (BioGRID) [PMID 31871319]; RHOV (BioGRID) [PMID 31871319]; RYBP (IntAct) [PMID 34316702]; SH2D3C (IntAct/BioGRID) [PMID 31980649]; SLC2A4 (BioGRID) [PMID 15182197]; SNX27 (BioGRID) [PMID 34315543]; SPATA24 (IntAct/BioGRID) [PMID 21988832]; TAGLN2 (IntAct/BioGRID) [PMID 21988832]; TBC1D23 (IntAct/BioGRID) [PMID 21988832]; TRIM67 (BioGRID) [PMID 36215168]; ZDHHC5 (IntAct) [PMID 31402609]; ZSCAN29 (IntAct/BioGRID) [PMID 28514442, 33961781].